lens fiber cell differentiation
Danio rerio, Gene Ontology annotations

The process in which a relatively unspecialized cell acquires specialized features of a lens fiber cell, any of the elongated, tightly packed cells that make up the bulk of the mature lens in the camera-type eye. The cytoplasm of a lens fiber cell is devoid of most intracellular organelles including the cell nucleus, and contains primarily crystallins, a group of water-soluble proteins expressed in vary large quantities.

Identifier: GO:0070306
Synonyms: lens fibre cell differentiation
Parent terms: is a epithelial cell differentiation; part of lens development in camera-type eye
Child terms with annotated genes: lens fiber cell development (5)
Aspect: biological process
Evidence codes: IBA biological aspect of ancestor; IGI genetic interaction; IMP mutant phenotype; ISS sequence or structural similarity

Genes annotated directly (9):
- dlx3b (distal-less homeobox 3b): acts upstream of or within, IGI with ZFIN:ZDB-MRPHLNO-041109-1, ZFIN:ZDB-MRPHLNO-041110-1 PMID:15728669
- hsf4 (heat shock transcription factor 4): acts upstream of or within, IMP PMID:23507146; IMP PMID:32061775 | involved in, IMP PMID:33854238
- tdrd7b (tudor domain containing 7 b): involved in, ISS; IBA
- rbm24a (RNA binding motif protein 24a): acts upstream of or within, IMP PMID:32170011
- tdrd7a (tudor domain containing 7 a): involved in, ISS; IBA
- ezrb (ezrin b): acts upstream of or within, IMP PMID:38563525
- dlx4b (distal-less homeobox 4b): acts upstream of or within, IGI with ZFIN:ZDB-MRPHLNO-041109-1, ZFIN:ZDB-MRPHLNO-041110-1 PMID:15728669
- pitx3 (paired-like homeodomain 3): acts upstream of or within, IMP PMID:15728669
- plaat1 (phospholipase A and acyltransferase 1): involved in, IMP PMID:33854238

Further genes annotated to more specific terms (5):
- bfsp1 (beaded filament structural protein 1)
- pikfyve (phosphoinositide kinase, FYVE finger containing)
- atf4a (activating transcription factor 4a)
- fn1a (fibronectin 1a)
- prox1a (prospero homeobox 1a)
